# secretion

Organism: Homo sapiens
Source: Harmonizome dataset GO Biological Process Annotations 2015
Set type: biological process

Material that is secreted as a result of the activity of a gland; this activity may range from separating a specific substance of the blood to the elaboration of a new chemical substance. (BRENDA Tissue and Enzyme Source Ontology, BTO_0002979)

Genes (547):
A2M, ABAT, ABCA1, ABCA12, ABCB11, ABCC4, ACE, ACR, ACTN1, ACTN2, ACTN4, ACVR2B, ADA, ADCYAP1, ADM, ADORA3, AGR2, AGT, AGTR2, AGXT, AIM2, AKAP3, ALB, ALDH5A1, ALDOA,
ANK1, ANXA1, ANXA2, ANXA3, APBA1, APLN, APOA1, APP, APRT, AQP1, AQP5, AQP8, AQP9, ARFGAP3, ARFGEF1, ARFGEF2, ARHGAP44, ARL4D, ATP2B2, ATP7A, ATP7B, AXL, BAIAP3, BDKRB2, BDNF,
BLOC1S3, BLOC1S6, BRPF3, BRSK1, BRSK2, BTK, BTN3A1, BTN3A2, C2CD4A, C2CD4B, CA2, CA9, CACNA1A, CACNA1B, CACNA1C, CACNB4, CAD, CADPS, CALU, CAMK2G, CANX, CAP1, CARTPT, CAV1, CBLN1,
CBLN4, CCKBR, CCL19, CCL3, CCL5, CCL8, CCN2, CCND1, CCR1, CCR7, CD36, CD40LG, CD63, CD9, CDK16, CDK5, CDO1, CELSR2, CFD, CFL1, CHAT, CHGA, CHI3L1, CHP1, CHRM1,
CHRM3, CHRM5, CHUK, CKLF, CLU, COPA, COPS5, CPLANE2, CPLX1, CPLX2, CPLX3, CPLX4, CREB1, CRHBP, CRHR1, CSN2, CSN3, CXCL10, CYB5R4, DDR1, DHODH, DMTN, DNAJC5, DOC2A, DOC2B,
DRD2, DRD3, DRD4, DVL1, EDN1, EDN3, EDNRA, EGF, EIF2AK3, ENG, EQTN, ERBB4, ERP29, EXOC1, EXOC2, EXOC3, EXOC3L1, EXOC3L2, EXOC3L4, EXOC5, EXOC7, F13A1, F2RL1, F5, F8,
FAM3B, FBLN5, FCER1A, FCER1G, FFAR1, FFAR4, FGA, FGB, FGF10, FGF7, FGG, FKBP1B, FLNA, FN1, FOXB1, FOXP1, FURIN, FZD4, GAD1, GAD2, GAL, GAS6, GATA3, GCGR, GHRH,
GHRHR, GHRL, GHSR, GIPC1, GLRA1, GLRB, GLS, GLS2, GNPTAB, GOLPH3, GPAM, GPAT4, GPR119, GRM2, GRM4, GUCA1B, GUCA2B, HABP4, HAP1, HCK, HGF, HIF1A, HK2, HNF1B, HPS1,
HRG, HRH2, HRH3, HSPA5, HSPA8, HTT, IGF1, IGF2, IL1RN, IL6, ILDR2, INHBA, ITGA2B, ITGB3, JAGN1, JHY, KCNN4, KISS1R, KIT, KLRF2, KNG1, LACRT, LAMP2, LAT, LAT2,
LAX1, LCP2, LEFTY2, LEP, LGI3, LILRB1, LIN7A, LIN7B, LIN7C, LLGL1, LLGL2, LMF1, LTBP2, LTBP4, LY6E, LYN, LYST, MAFA, MAOA, MC4R, MECP2, MED1, MERTK, MIA3, MICAL3,
MILR1, MIP, MMP7, MMRN1, MRGPRX2, MS4A2, MYH10, MYO1F, MYO1G, MYO5A, MYO6, NCOA1, NECAB3, NEURL1, NEUROD1, NHERF1, NISCH, NKD2, NLRC4, NLRP3, NMB, NMU, NMUR2, NOD2, NOTCH1,
NOTCH2, NOX5, NPFF, NPPB, NPR1, NPR3, NPY2R, NRXN1, NRXN2, NRXN3, NSF, NTRK2, OLFM2, OTOF, OXTR, P2RX1, P2RX7, PAFAH1B1, PAK1, PCLO, PCSK4, PCSK5, PCSK6, PDGFA, PDGFB,
PDIA4, PDX1, PDZD11, PECAM1, PF4, PFN1, PI4K2A, PIK3C2A, PIK3CD, PIK3CG, PIP5K1C, PKDREJ, PLA2G1B, PLA2G3, PLA2G4A, PLA2G4F, PLA2G5, PLCD4, PLEK, PLG, PNP, PNPLA8, POU2F2, PPAT, PPBP,
PPFIA1, PPFIA2, PPFIA3, PPFIA4, PPIA, PPP3CB, PPT1, PPY, PRKCI, PRL, PRLR, PROS1, PRSS12, PSAP, PTGES2, PTPRN, RAB10, RAB11A, RAB11B, RAB11FIP1, RAB11FIP2, RAB11FIP5, RAB12, RAB15, RAB1A,
RAB25, RAB26, RAB27A, RAB27B, RAB31, RAB37, RAB3A, RAB3B, RAB3C, RAB3D, RAB40A, RAB40AL, RAB40B, RAB40C, RAB8A, RAB8B, RALA, RAPGEF4, RASEF, RASGRP1, RBPJ, RIMS1, RIMS2, RIMS3, RIMS4,
RNF19B, ROPN1B, RPH3A, RPH3AL, S100A12, S100A13, SCAMP1, SCAMP5, SCG2, SCG3, SCIN, SCRN1, SCRN2, SCRN3, SCT, SDF4, SEC22A, SEC22C, SELP, SERPINA1, SERPINE1, SERPINE2, SERPINF2, SERPING1, SLC17A7,
SLC17A9, SLC18A2, SLC18A3, SLC22A16, SLC22A2, SLC22A4, SLC22A6, SLC26A6, SLC26A7, SLC29A1, SLC30A8, SLC32A1, SLC38A2, SLC44A4, SLC4A5, SLC5A7, SLC6A1, SLC6A11, SLC6A12, SLC6A13, SLC6A3, SLC9A4, SMAD2, SMPD3, SNAP23,
SNAP25, SNAP29, SNAPIN, SNCG, SNPH, SNX19, SOD1, SPARC, SPESP1, SRCIN1, SRGN, STARD10, STAT5A, STAT5B, STATH, STEAP2, STEAP3, STX11, STX1A, STX2, STXBP1, STXBP2, STXBP3, STXBP5, STXBP5L,
SVBP, SYCN, SYK, SYN1, SYN2, SYN3, SYT1, SYT10, SYT11, SYT12, SYT13, SYT14, SYT16, SYT17, SYT2, SYT3, SYT4, SYT5, SYT6, SYT7, SYT8, SYT9, SYTL1, SYTL2, SYTL3,
SYTL4, SYTL5, TACR2, TBX3, TC2N, TF, TGFB1, TGFB2, TGFB3, THBS1, TIMP1, TLN1, TLR2, TMED10, TMEM79, TMF1, TMSB4X, TNFAIP2, TNFSF13B, TNP2, TP73, TPD52, TRAF3IP2, TREM1, TRIM27,
TRIM36, TRIM72, TRIM9, TRPC1, TRPC4, TRPV4, TSC22D3, TSPOAP1, TTN, TUBA4A, TXLNA, TYRO3, UBE2Q1, UCN, UMPS, UNC13A, UNC13B, UNC13C, UNC13D, UPRT, USE1, USF2, VAMP1, VAMP2, VAMP3,
VAMP4, VAMP5, VAMP7, VAMP8, VCL, VDR, VEGFA, VEGFB, VEGFC, VEGFD, VGF, VIP, VMP1, VTCN1, VWF, WASHC1, WDR1, WNT7A, XBP1, XDH, YWHAZ, ZP4

Link: http://amigo.geneontology.org/amigo/term/GO:0046903
